Curated Gene Ontology annotations of one organism
Evidence codes: IPI physical interaction

protein binding (molecular function, GO:0005515)
- env (Envelope glycoprotein E central and dimerisation domain-containing protein): enables, IPI with UniProtKB:P45521 PMID:15866074

Organism: Kunjin virus
